BCD1 (Saccharomyces cerevisiae): relations recorded in curated interaction databases

BCD1 interacts with CCR4 (BioGRID) [PMID 29158339]; CCT6 (IntAct) [PMID 19536198]; SSA1 (IntAct) [PMID 19536198]; SSA2 (IntAct) [PMID 19536198].